protein adenylylation
Sus scrofa, Gene Ontology annotations

The addition of an adenylyl group (adenosine 5'-monophosphate; AMP) to a protein amino acid.

Identifier: GO:0018117
Synonyms: protein adenylation; protein amino acid adenylylation; protein AMPylation
Parent terms: is a protein nucleotidylation
Aspect: biological process
Evidence codes: IBA biological aspect of ancestor

Genes annotated directly (1):
- FICD (FIC domain protein adenylyltransferase): involved in, IBA
